# regulation of spindle pole body separation (GO:0010695)

Organism: Saccharomyces cerevisiae
Source: YeastEnrichr library GO Biological Process 2018
Set type: genes annotated to a Gene Ontology biological process

Genes (9):
CLB3, CLB2, SWE1, CDC5, CLB4, CLB1, CDC28, CDH1, CLB5
